# ACETAMINOPHEN

Organism: Homo sapiens
Source: Probes & Drugs

Targets (31):
- NR1H4 (nuclear receptor subfamily 1 group H member 4): biochemical pActivity 4.57
- SLC6A2 (solute carrier family 6 member 2): inhibitor
- NR1I2 (nuclear receptor subfamily 1 group I member 2): biochemical pActivity 4.62
- SLC6A4 (solute carrier family 6 member 4): inhibitor
- ALDH1A1 (aldehyde dehydrogenase 1 family member A1): biochemical pActivity 4.55
- MB (myoglobin): biochemical pActivity 5.64
- CYP1A1 (cytochrome P450 family 1 subfamily A member 1): biochemical pActivity 4.72
- RARG (retinoic acid receptor gamma): cellular pActivity 4.58
- TRPV4 (transient receptor potential cation channel subfamily V member 4): inhibitor; biochemical pActivity 6.52
- TSHR (thyroid stimulating hormone receptor): biochemical pActivity 6.8
- ALOX5AP (arachidonate 5-lipoxygenase activating protein): biochemical pActivity 4.36
- KMT2A (lysine methyltransferase 2A): biochemical pActivity 4.4
- TRPV1 (transient receptor potential cation channel subfamily V member 1): opener, activator; drug target
- CA12 (carbonic anhydrase 12): biochemical pActivity 5.39
- CYP3A4 (cytochrome P450 family 3 subfamily A member 4): biochemical pActivity 4.8
- MEN1 (menin 1): biochemical pActivity 4.4
- PTGES3 (prostaglandin E synthase 3): inhibitor
- CA14 (carbonic anhydrase 14): biochemical pActivity 4.97
- CA15: biochemical pActivity 5.04
- NR1I3 (nuclear receptor subfamily 1 group I member 3): biochemical pActivity 4.82
- PTGS2 (prostaglandin-endoperoxide synthase 2): inhibitor; biochemical pActivity 4.59
- CA3 (carbonic anhydrase 3): biochemical pActivity 5.15
- CA9 (carbonic anhydrase 9): biochemical pActivity 4.15
- ALOX15 (arachidonate 15-lipoxygenase): biochemical pActivity 4.55
- PTGS1 (prostaglandin-endoperoxide synthase 1): inhibitor
- CA2 (carbonic anhydrase 2): biochemical pActivity 5.21
- CA7 (carbonic anhydrase 7): biochemical pActivity 5.04
- MAPT (microtubule associated protein tau): biochemical pActivity 4.35
- CA13 (carbonic anhydrase 13): biochemical pActivity 4.52
- CA1 (carbonic anhydrase 1): biochemical pActivity 5.0
- CA4 (carbonic anhydrase 4): biochemical pActivity 4.94
